AC129574.1
Mus musculus, miEAA, NPInter mature

microRNAs (6):
- mmu-miR-325-3p
- mmu-miR-320-3p
- mmu-miR-3085-3p
- mmu-miR-138-5p
- mmu-miR-3064-5p
- mmu-miR-149-5p
